Transcription factor: BBX (BBX high mobility group box domain containing)
Species: Homo sapiens
Database: ChEA3 tissue library, skin
Content: genes co-expressed with the factor in samples of this tissue

Co-expressed genes (299):
CTD-3018O17.5, ZNF518A, RP11-178C3.6, CHCHD4P4, RP11-441M10.1, OR4C5, PABPC1L, CEP162, REP15, LRRC58, ALG1L10P, OR52V1P, RP11-524O24.2, SSUH2, RP11-3B12.4, RP11-40C6.2, MTRF1L, CSPG4P12, POLH, RPL37P25, PPP3CC, CEPT1, RP1-99E18.2, RP11-210N13.1, TUBB1,
FAAH2, KLHL20, ARL4AP2, EXOSC3, AC140076.1, RP11-668G10.2, MKNK1, PPHLN1, RP11-262M14.2, TMLHE, AC079907.1, LARP1B, CHM, TDP1, AL355480.4, SLC25A24, ABCD3, ZBTB9, RIDA, MYRF, TUT7, RP11-367H5.8, CFAP144P1, PKN2, RP11-107P7.6,
ZNF211, MTND5P15, XIAP, CCDC66, AC009120.3, CEP120, UHMK1, PHF20L1, RP11-824M15.3, UBR5, UBE3A, U2SURP, RIF1, AK5, NEMF, SEPTIN1, RP11-316K19.3, ESF1, DYNC2H1, PIBF1, GTF2IRD1P1, RP11-288C17.1, IREB2, TNPO1, AGO3,
SUCO, HYKK, SLC16A7, TMEM135, PUM3, TRBV12-4, TASOR2, SMC5, AGER, FRG2B, AHCTF1, AGPS, VIRMA, GNPDA2, ATR, FAM91A1, ACAP2, NF1, NUFIP2, RP5-854E16.2, PPFIA1, NSD3, CFAP97, CAND1, FNDC3A,
FRYL, DENR, HEATR1, PRR13P5, MSH3, TMEM171, PLAA, TARS1, RBM39, AMOTL1, TRMT10A, PTPRQ, PCGF5, TAF7L, TASOR, LTN1, FAR1, SLC4A7, MAGI2, KCTD3, ALG10B, PHF3, CEP290, TMEM87A, UBR1,
SUZ12, PDS5A, XPO1, SLC25A36, AP3M2, PPP4R2, ERBIN, TTBK2, WDR19, LPGAT1, MTDH, VWA8, SLCO6A1, ZNF148, OPA1, ITCH, B3GALNT2, ASCC3, ATP13A3, CLTC, RC3H2, AGL, CTD-2060C23.1, CHD9, IBTK,
LRPPRC, RLIM, EMSY, MTAP, CBX3P5, NRIP1, EYA4, DHX36, TAS2R3, PRKDC, SLC7A11, DPP8, ZNF33B, ARF4P2, DUXAP9, SPICE1, TMED7, BIRC6, THADA, IPO11, SGTB, LNPK, NBN, SCAF11, ZBTB38,
RB1, UHRF2, POLQ, USP33, HNRNPDLP2, PPFIBP1, DOCK4, ALCAM, AKAP11, TMEM161B, CNPY3, PTAR1, EXOC5, DDX6, DCK, ANKRD18A, XPO4, AC008074.1, HMGB1P3, RPL7L1P4, RP4-603I14.3, OR7E2P, TUT4, UCHL5, MRPL49P2,
ALG1L2, RSF1, RNF169, MAN2A1, STAG1, FAM133B, CHD1, ZBED6, UBA6, HELZ, RAB11FIP2, SMCHD1, MOCOS, RP11-219A15.1, ZNF800, SEMA3C, CLASP2, RP13-228J13.5, SPCS3, DNAJC13, MIB1, MKLN1, CCNB2P1, DCBLD2, BICD1,
ERCC6L2, WDR36, SMCO1, MLLT10, CANX, ZNF594, OFD1, IPO7, MTREX, USP24, RP11-346E8.1, ZNF699, SHLD2, NBAS, MIA3, BOD1L1, ARHGAP5, CCDC14, RBM15, SLC6A15, ZNF780B, ZNF621, NCKAP1, WDR3, GOLGA2P11,
CCDC138, ARL13B, TMTC2, OTUD6B, SCTR, BTBD8, AGFG1, AHI1, RANBP17, ZNF644, BMS1P22, RBM27, PSMG1, GUF1, RASSF8, LARP4, UGGT2, ANKRD30A, FHIP2A, RP11-162A12.3, DPY19L1, POLK, PHF6, OR2C3, ROCK2,
AP000705.6, DST, MAN1A2, VCPIP1, ANKRD50, RPL7L1, GOPC, ANKIB1, TMEM245, ZNF654, AC002075.3, RP11-415I12.1, RICTOR, MON2, EPM2AIP1, CEP192, AFF4, YWHABP1, DCP1A, ANKRD26, FOXR2, LPCAT2, CEP97, OTUD4
